# oxyphilic adenoma

Organism: Homo sapiens
Source: Harmonizome dataset DISEASES Text-mining Gene-Disease Association Evidence Scores
Set type: disease
Association: gene-disease associations from automated text-mining of biomedical literature
Measurement: association by text-mining

Genes (160):
PRCC, FLCN, KRT7, CLDN8, CDH16, S100A1, VIRMA, CA9, TFE3, AMACR, SRMS, PPRC1, PVALB, HYAL4, CLDN7, TFEB, SYNGR3, FH, PAX2, BAZ1A, FNIP2, FNIP1, FXYD2, PROM2, UBE2D3,
LGALS3, SNX19, NRF1, MIB1, ZFP42, CYS1, RNF115, SYP, SFMBT1, KDM4C, AQP6, SLC4A3, SCG3, MAL2, ESRP1, ANKRD2, PAAF1, KRT8, RASSF1, POLR2A, KRT20, SLC2A12, MIR210, PAX8, C1orf174,
ME3, AMY1A, AMY1B, AMY1C, MITF, UBE2D2, NR5A1, FXYD3, KIT, CDH6, S100P, MTOR, ATP5PF, TAS1R1, CD82, SENP1, RPS6KB2, TBP, SLC49A4, CA2, ABL2, LAP3, MIR21, PRSS8, OCM2,
HYAL2, OCM, MET, ROS1, MST1, HAS3, CAV1, NNMT, GFAP, EGLN2, KRT5, CGB7, AP1M2, CGB5, SPAM1, VCL, MIR93, H3-7, MIR183, H3-3A, H3-3B, HLA-G, CGB3, CGB8, EPCAM,
KRT4, ENO2, CTSH, PTK7, UPK3A, CDH1, GSTA3, GSTA2, GSTA4, PDPN, HCK, SMUG1, GSTA1, ZNF77, ADGRV1, PBK, CD68, DHODH, DEFB1, GZMM, CTSK, ITGAV, IGFBP6, SETD2, CLCNKB,
CLTC, RHEB, FOLH1, B3GAT1, DNM2, PRL, ENPEP, KRT14, MATK, CDR2, HAS2, MIR31, KLK7, CDC73, KLK6, MB, NKX2-1, TK1, APOD, POMC, MCM2, RCC1, MLANA, CKB, TSC2,
GAS6, IGFBP5, CLDN3, CD34, SLC4A1, TFAM, MIR221, INA, NONO, PPIA
